Organism: Homo sapiens
Source: Enrichr library BioPlex 2017
Set type: proteins that physically interact with the named protein or belong to its complex
Resource: http://bioplex.hms.harvard.edu/

Genes (23):
AOC2 CD44 CDHR5 FAM234B HTR3C IPPK LAMP1 LPAR1 LRRC32 MME NRG1 PCDHGB1 PCDHGB4 SGCA SMAD3 SMAD9 SPINT2 SYNE4 SYT12 TEX29 TRHDE WBP1 ZNRF4

Gene set: LEMD3
